Gene set: piecemeal microautophagy of the nucleus
Species: Homo sapiens
Database: Harmonizome dataset GO Biological Process Annotations 2025
Link: http://amigo.geneontology.org/amigo/term/GO:0034727
Set type: biological process
Association: gene-biological process associations from curated gene annotations
Measurement: association by literature curation

Genes (18):
- ATG12 (autophagy related 12)
- ATG13 (autophagy related 13)
- ATG2A (autophagy related 2A)
- ATG2B (autophagy related 2B)
- ATG4A (autophagy related 4A cysteine peptidase)
- ATG4B (autophagy related 4B cysteine peptidase)
- ATG4C (autophagy related 4C cysteine peptidase)
- ATG4D (autophagy related 4D cysteine peptidase)
- ATG5 (autophagy related 5)
- ATG7 (autophagy related 7)
- ATG9A (autophagy related 9A)
- ATG9B (autophagy related 9B)
- RB1CC1 (RB1 inducible coiled-coil 1)
- SNX30 (sorting nexin family member 30)
- SNX7 (sorting nexin 7)
- ULK1 (unc-51 like autophagy activating kinase 1)
- ULK2 (unc-51 like autophagy activating kinase 2)
- ULK3 (unc-51 like kinase 3)
